# Monkeypox virus DNA-dependent RNA polymerase subunit rpo147

Organism: Homo sapiens
Source: Enrichr library Virus-Host PPI P-HIPSTer 2020
Set type: human proteins that interact, or are predicted to interact, with a virus or viral protein
Resource: http://phipster.org/

Genes (14):
- NSF (N-ethylmaleimide sensitive factor, vesicle fusing ATPase)
- POLR2B (RNA polymerase II subunit B)
- POLR2J (RNA polymerase II subunit J)
- POLR2J2 (RNA polymerase II subunit J2)
- POLR3A (RNA polymerase III subunit A)
- POLR3H (RNA polymerase III subunit H)
- PTK2 (protein tyrosine kinase 2)
- PTK2B (protein tyrosine kinase 2 beta)
- RAD23B (RAD23 nucleotide excision repair protein B)
- RB1 (RB transcriptional corepressor 1)
- RBL1 (RB transcriptional corepressor like 1)
- RBL2 (RB transcriptional corepressor like 2)
- SQSTM1 (sequestosome 1)
- SYNC (syncoilin, intermediate filament protein)
